Combined oxidative phosphorylation defect type 13 ORPHA:319514
Homo sapiens, Enrichr library Orphanet Augmented 2021

Set type: genes associated with a disease
Resource: http://www.orphadata.org/

Genes (101):
OTUD6B, EXOSC2, BRIX1, TARS1, HAT1, TTF2, UCHL5, SSBP1, TIPIN, ABCE1, BMS1, MTREX, NOP58, DNAJC2, TSR1, PNPT1, QTRT2, WDR43, SEH1L, GART, NAA25, OGFOD1, NOL11, ATAD5, KRR1,
EEF1E1, PUS7, PNO1, NUP160, NOC3L, GNL2, DNTTIP2, WDR36, TFAM, INTS13, SUPV3L1, CEP76, RSL1D1, UTP11, NAA15, PUM3, MTBP, UMPS, ESCO2, ESF1, PRPF40A, DBF4, SNRPD1, COA7, CEBPZ,
EIF2S1, GSTCD, UTP15, POLR1B, DDX21, NUDCD1, UTP6, NUP35, GFM1, CEP83, CHAF1B, WDR3, NIFK, CIP2A, DDX52, CENPL, LARP4, SSB, U2SURP, GTPBP4, WDR12, FBXO22, RPF2, LRPPRC, SGO2,
HAUS6, DCAF13, MRPL3, UTP20, SRFBP1, CCDC150, WDR75, PSMA3, G3BP1, PTCD3, CPSF2, NUP107, NAE1, NOL10, MAK16, PRMT3, RRP15, NCBP1, MCM8, PSMD12, NAA35, CSE1L, DDX10, DDX18, NUP155,
CHORDC1
